Organism: Mus musculus
Source: Alliance of Genome Resources curated wild-type expression (part 2 of 3)
Aspect: anatomical structure
Further genes annotated only to more specific terms: 787

Genes expressed here, continued:
- Galnt3 (polypeptide N-acetylgalactosaminyltransferase 3): (TS22, RNA in situ) PMID:14681479
- Galnt5: (TS22, RNA in situ) PMID:14681479
- Galnt7: (TS22, RNA in situ) PMID:14681479
- Gan: (TS22, RNA in situ) PMID:14681479
- Ganab: (TS22, RNA in situ) PMID:14681479
- Gapdh: (TS22, RNA in situ) PMID:14681479
- Gas1: (TS21, immunohistochemistry) PMID:11356029
- Gas2: (TS19, immunohistochemistry) PMID:10049561; (TS21, immunohistochemistry) PMID:10049561
- Gas5: (TS22, RNA in situ) PMID:14681479
- Gata1: (TS22, RNA in situ) PMID:14681479
- Gata3: (TS22, RNA in situ) PMID:14681479
- Gba1: (TS22, RNA in situ) PMID:14681479
- Gbp2: (TS22, RNA in situ) PMID:14681479
- Gbx2: (TS22, RNA in situ) PMID:14681479
- Gcat: (TS22, RNA in situ) PMID:14681479
- Gch1: (TS22, RNA in situ) PMID:14681479
- Gck: (TS22, RNA in situ) PMID:14681479
- Gcnt1: (TS22, RNA in situ) PMID:14681479
- Gdf5: (TS23, RNA in situ) PMID:21267068
- Gdi2: (TS22, RNA in situ) PMID:14681479
- Gfap: (TS22, RNA in situ) PMID:14681479
- Gfra1: (TS23, RNA in situ) PMID:21267068
- Ghitm: (TS22, RNA in situ) PMID:14681479
- Ghrl (ghrelin): (TS22, RNA in situ) PMID:14681479
- Gins1: (TS22, RNA in situ) PMID:14681479
- Gja1: (TS22, RNA in situ) PMID:14681479
- Glcci1: (TS23, RNA in situ) PMID:21267068
- Gli1: (TS19, RNA in situ) PMID:8150204; (TS23, RNA in situ) PMID:21267068
- Gli2: (TS19, RNA in situ) PMID:8150204
- Gli3: (TS19, RNA in situ) PMID:8150204
- Glrb (glycine receptor, beta subunit): (TS22, RNA in situ) PMID:14681479
- Gls: (TS22, RNA in situ) PMID:14681479
- Gls2: (TS22, RNA in situ) PMID:14681479
- Glud1: (TS22, RNA in situ) PMID:14681479
- Glul: (TS22, RNA in situ) PMID:14681479
- Gm20186: (TS22, RNA in situ) PMID:14681479
- Gmds: (TS22, RNA in situ) PMID:14681479
- Gmppb: (TS22, RNA in situ) PMID:14681479
- Gmps: (TS22, RNA in situ) PMID:14681479
- Gna14: (TS23, RNA in situ) PMID:21267068
- Gne: (TS22, RNA in situ) PMID:14681479
- Gnmt (glycine N-methyltransferase): (TS22, RNA in situ) PMID:14681479
- Gns: (TS22, RNA in situ) PMID:14681479
- Golga4: (TS22, RNA in situ) PMID:14681479
- Got1: (TS22, RNA in situ) PMID:14681479
- Gpa33: (TS23, RNA in situ) PMID:21267068
- Gpam: (TS22, RNA in situ) PMID:14681479
- Gpd2: (TS22, RNA in situ) PMID:14681479
- Gpi1: (TS22, RNA in situ) PMID:14681479
- Gpr101 (G protein-coupled receptor 101): (TS22, RNA in situ) PMID:14681479
- Gpr19: (TS23, RNA in situ) PMID:21267068
- Gpr85: (TS23, RNA in situ) PMID:21267068
- Gpr88: (TS22, RNA in situ) PMID:14681479
- Gprin1: (TS23, RNA in situ) PMID:21267068
- Gpt (glutamic pyruvic transaminase, soluble): (TS22, RNA in situ) PMID:14681479
- Gpx3 (glutathione peroxidase 3): (TS22, RNA in situ) PMID:14681479
- Gpx6: (TS22, RNA in situ) PMID:14681479
- Gpx7: (TS22, RNA in situ) PMID:14681479; (TS23, RNA in situ) PMID:21267068
- Grem1 (gremlin 1, DAN family BMP antagonist): (TS23, RNA in situ) PMID:21267068
- Grhpr: (TS22, RNA in situ) PMID:14681479
- Gria1 (glutamate receptor, ionotropic, AMPA1 (alpha 1)): (TS22, RNA in situ) PMID:17953485; (TS22, RNA in situ) PMID:14681479
- Grin1: (TS22, RNA in situ) PMID:17953485; (TS22, RNA in situ) PMID:14681479
- Grm4 (glutamate receptor, metabotropic 4): (TS23, RNA in situ) PMID:21267068
- Gsc: (TS22, RNA in situ) PMID:14681479
- Gsk3b: (TS23, RNA in situ) PMID:21267068
- Gsn: (TS22, RNA in situ) PMID:14681479
- Gsta1: (TS22, RNA in situ) PMID:14681479
- Gsta13 (glutathione S-transferase alpha 13): (TS22, RNA in situ) PMID:14681479
- Gsta2: (TS22, RNA in situ) PMID:14681479
- Gsta4: (TS23, RNA in situ) PMID:21267068; (TS22, RNA in situ) PMID:14681479
- Gstm2 (glutathione S-transferase, mu 2): (TS22, RNA in situ) PMID:14681479
- Gstp2: (TS22, RNA in situ) PMID:14681479
- Gstt1: (TS22, RNA in situ) PMID:14681479
- Gstz1: (TS22, RNA in situ) PMID:14681479
- Gsx1: (TS22, RNA in situ) PMID:14681479
- Gtf2ird1: (TS15, immunohistochemistry) PMID:12971990; (TS23, RNA in situ) PMID:21267068
- Gtf3c2: (TS22, RNA in situ) PMID:14681479
- Gucy1a1: (TS23, RNA in situ) PMID:21267068; (TS22, RNA in situ) PMID:14681479
- Guk1: (TS22, RNA in situ) PMID:14681479
- Gusb (glucuronidase, beta): (TS22, RNA in situ) PMID:14681479
- Gxylt2: (TS23, RNA in situ) PMID:21267068
- H2-T10: (TS23, RNA in situ) PMID:21267068
- H2-T22: (TS23, RNA in situ) PMID:21267068
- H2bc4: (TS22, RNA in situ) PMID:14681479
- Hadha (hydroxyacyl-CoA dehydrogenase trifunctional multienzyme complex subunit alpha): (TS22, RNA in situ) PMID:14681479
- Hagh: (TS22, RNA in situ) PMID:14681479
- Hand1: (TS22, RNA in situ) PMID:14681479
- Hap1: (TS22, RNA in situ) PMID:14681479
- Hars1: (TS22, RNA in situ) PMID:14681479
- Haus4: (TS23, RNA in situ) PMID:21267068
- Haus6 (HAUS augmin-like complex, subunit 6): (TS22, RNA in situ) PMID:14681479
- Hcrt: (TS22, RNA in situ) PMID:14681479
- Hepacam: (TS22, RNA in situ) PMID:14681479; (TS22, RNA in situ) PMID:17953485
- Hes3: (TS22, RNA in situ) PMID:14681479
- Hes6: (TS22, RNA in situ) PMID:14681479
- Hgd (homogentisate 1, 2-dioxygenase): (TS22, RNA in situ) PMID:14681479
- Hhip: (TS28, RT-PCR) PMID:31202927; (TS23, RNA in situ) PMID:21267068
- Hipk2: (TS22, RNA in situ) PMID:14681479
- Hk1: (TS22, RNA in situ) PMID:14681479
- Hk2: (TS22, RNA in situ) PMID:14681479
- Hk3: (TS22, RNA in situ) PMID:14681479
- Hlf: (TS22, RNA in situ) PMID:14681479
- Hmg20a: (TS23, RNA in situ) PMID:21267068
- Hmga1: (TS17, RNA in situ) PMID:8957086
- Hmga2: (TS23, RNA in situ) PMID:21267068
- Hmgcll1: (TS22, RNA in situ) PMID:14681479
- Hmgn1: (TS22, RNA in situ) PMID:14681479
- Hnf1b: (TS22, RNA in situ) PMID:14681479
- Hnf4a: (TS22, RNA in situ) PMID:14681479
- Homer1: (TS22, RNA in situ) PMID:14681479
- Hoxa2: (TS22, RNA in situ) PMID:14681479
- Hoxa3: (TS20, RNA in situ) PMID:9043087; (TS20, RNA in situ) PMID:1680565
- Hoxa4: (TS20, RNA in situ) PMID:2576400
- Hoxa5: (TS20, RNA in situ) PMID:7918106
- Hoxa7: (TS20, RNA in situ) PMID:1680565
- Hoxa9: (TS22, RNA in situ) PMID:14681479
- Hoxb5: (TS23, RNA in situ) PMID:21267068
- Hoxb7: (TS20, RNA in situ) PMID:1983116; (TS22, RNA in situ) PMID:1983116
- Hoxc6: (TS20, RNA in situ) PMID:7918106
- Hoxc8: (TS17, RNA in situ) PMID:7547473; (TS22, RNA in situ) PMID:14681479; 3 more
- Hoxc9: (TS18, RNA in situ) PMID:1723949; (TS21, RNA in situ) PMID:1723949
- Hoxd11: (TS22, RNA in situ) PMID:14681479
- Hprt1 (hypoxanthine phosphoribosyltransferase 1): (TS22, RNA in situ) PMID:14681479
- Hpse: (TS22, RNA in situ) PMID:14681479; (TS23, RNA in situ) PMID:21267068
- Hs3st1: (TS22, RNA in situ) PMID:14681479
- Hs3st2: (TS22, RNA in situ) PMID:14681479
- Hs3st3b1: (TS22, RNA in situ) PMID:14681479
- Hsd17b10: (TS22, RNA in situ) PMID:14681479
- Hspb7: (TS22, RNA in situ) PMID:14681479
- Hspb8: (TS22, RNA in situ) PMID:14681479
- Htra1: (TS23, RNA in situ) PMID:21267068
- Icmt: (TS22, RNA in situ) PMID:14681479
- Id1: (TS21, RNA in situ) PMID:8405673
- Ide: (TS22, RNA in situ) PMID:14681479
- Idh1: (TS22, RNA in situ) PMID:14681479
- Idh2: (TS22, RNA in situ) PMID:14681479
- Idh3a: (TS22, RNA in situ) PMID:14681479
- Idh3b: (TS22, RNA in situ) PMID:14681479
- Idh3g (isocitrate dehydrogenase 3 (NAD+), gamma): (TS22, RNA in situ) PMID:14681479
- Iffo2: (TS23, RNA in situ) PMID:21267068
- Ifi205: (TS23, RNA in situ) PMID:21267068
- Ifi47: (TS22, RNA in situ) PMID:14681479
- Ifit1: (TS22, RNA in situ) PMID:14681479
- Ifngr2: (TS22, RNA in situ) PMID:14681479
- Igh-VS107: (TS23, RNA in situ) PMID:21267068
- Igsf10: (TS23, RNA in situ) PMID:21267068
- Ihh (Indian hedgehog): (TS22, RNA in situ) PMID:10572046
- Il10rb: (TS22, RNA in situ) PMID:14681479
- Il16: (TS23, RNA in situ) PMID:21267068
- Il17rc: (TS23, RNA in situ) PMID:21267068
- Ing4: (TS23, RNA in situ) PMID:21267068
- Inhba: (TS20, RNA in situ) PMID:7821227; (TS23, RNA in situ) PMID:21267068; 1 more
- Inhbb: (TS21, RNA in situ) PMID:7821227; (TS20, RNA in situ) PMID:7821227
- Inmt: (TS22, RNA in situ) PMID:14681479
- Inpp1: (TS22, RNA in situ) PMID:14681479
- Inpp4b: (TS22, RNA in situ) PMID:14681479
- Inpp5d: (TS22, RNA in situ) PMID:14681479
- Inpp5j: (TS22, RNA in situ) PMID:14681479
- Inppl1: (TS22, RNA in situ) PMID:14681479
- Irx1: (TS22, RNA in situ) PMID:14681479
- Irx2: (TS22, RNA in situ) PMID:14681479
- Irx5: (TS23, RNA in situ) PMID:21267068
- Islr2: (TS22, RNA in situ) PMID:14681479
- Ism1: (TS23, RNA in situ) PMID:21267068
- Itga11: (TS23, RNA in situ) PMID:21267068
- Itga5: (TS23, RNA in situ) PMID:21267068
- Itgb2: (TS22, RNA in situ) PMID:14681479
- Itgb8: (TS23, RNA in situ) PMID:21267068
- Itgbl1: (TS23, RNA in situ) PMID:21267068
- Itpr3 (inositol 1,4,5-triphosphate receptor 3): (TS23, RNA in situ) PMID:21267068
- Itsn1: (TS22, RNA in situ) PMID:14681479
- Jarid2: (TS22, RNA in situ) PMID:14681479
- Jmjd6: (TS23, RNA in situ) PMID:21267068
- Jmjd7: (TS22, RNA in situ) PMID:14681479
- Jtb: (TS20, RNA in situ) PMID:41155247; (TS19, RNA in situ) PMID:41155247
- Jun: (TS22, RNA in situ) PMID:14681479
- Jund: (TS22, RNA in situ) PMID:14681479
- Kank1: (TS23, RNA in situ) PMID:21267068
- Kars1: (TS22, RNA in situ) PMID:14681479
- Kcne1: (TS22, RNA in situ) PMID:14681479
- Kcne2: (TS22, RNA in situ) PMID:14681479
- Kcnj14: (TS23, RNA in situ) PMID:21267068
- Kcnj6: (TS22, RNA in situ) PMID:14681479; (TS22, RNA in situ) PMID:17953485
- Kcnmb1: (TS23, RNA in situ) PMID:21267068
- Kcnn4: (TS22, RNA in situ) PMID:14681479
- Kdm1b: (TS22, RNA in situ) PMID:14681479
- Kdr: (TS22, RNA in situ) PMID:7681362
- Kif11: (TS22, RNA in situ) PMID:14681479
- Kif15 (kinesin family member 15): (TS22, RNA in situ) PMID:14681479
- Kif4: (TS22, RNA in situ) PMID:14681479
- Kif5a: (TS22, RNA in situ) PMID:14681479; (TS23, RNA in situ) PMID:21267068
- Kifc1: (TS22, RNA in situ) PMID:14681479
- Kifc2: (TS22, RNA in situ) PMID:14681479
- Kifc5b: (TS22, RNA in situ) PMID:14681479
- Kirrel3: (TS19, RNA in situ) PMID:22205279
- Klf13: (TS24, RNA in situ) PMID:11335124
- Klf2: (TS23, RNA in situ) PMID:21267068; (TS22, RNA in situ) PMID:14681479
- Klf9: (TS23, RNA in situ) PMID:21267068; (TS24, RNA in situ) PMID:11335124
- Klhl31: (TS23, RNA in situ) PMID:21267068
- Klk7: (TS23, RNA in situ) PMID:21267068
- Kmt5b: (TS21, RNA in situ) PMID:36897941
- Kpna4: (TS22, RNA in situ) PMID:14681479
- Kremen1: (TS23, RNA in situ) PMID:21267068; (TS22, RNA in situ) PMID:14681479
- Krr1: (TS23, RNA in situ) PMID:21267068
- L1cam: (TS22, RNA in situ) PMID:14681479
- Lalba: (TS22, RNA in situ) PMID:14681479
- Lancl1 (LanC (bacterial lantibiotic synthetase component C)-like 1): (TS22, RNA in situ) PMID:14681479
- Lars1: (TS23, RNA in situ) PMID:21267068; (TS22, RNA in situ) PMID:14681479
- Lcat: (TS22, RNA in situ) PMID:14681479
- Ldb1: (TS23, RNA in situ) PMID:21267068
- Ldb3: (TS22, RNA in situ) PMID:14681479
- Ldha: (TS22, RNA in situ) PMID:14681479
- Ldhb: (TS22, RNA in situ) PMID:14681479
- Lef1: (TS23, RNA in situ) PMID:21267068; (TS22, RNA in situ) PMID:14681479
- Lepr: (TS23, RNA in situ) PMID:21267068
- Lgr5 (leucine rich repeat containing G protein coupled receptor 5): (TS21, RNA in situ) PMID:9920770; (TS19, RNA in situ) PMID:9920770
- Lhx3: (TS22, RNA in situ) PMID:14681479
- Lhx4: (TS23, RNA in situ) PMID:21267068; (TS22, RNA in situ) PMID:14681479
- Lhx6: (TS22, RNA in situ) PMID:14681479
- Lhx8: (TS22, RNA in situ) PMID:14681479
- Lig1 (ligase I, DNA, ATP-dependent): (TS22, RNA in situ) PMID:14681479
- Lipg: (TS22, RNA in situ) PMID:14681479
- Llgl1: (TS22, RNA in situ) PMID:14681479
- Lmnb1 (lamin B1): (TS23, RNA in situ) PMID:21267068
- Lmo1 (LIM domain only 1): (TS22, RNA in situ) PMID:14681479
- Lmo2: (TS22, RNA in situ) PMID:14681479
- Lox: (TS22, RNA in situ) PMID:14681479
- Loxl3: (TS23, RNA in situ) PMID:21267068
- Loxl4: (TS23, RNA in situ) PMID:21267068
- Lpar4: (TS23, RNA in situ) PMID:21267068
- Lpl (lipoprotein lipase): (TS22, RNA in situ) PMID:14681479
- Lrig1: (TS22, RNA in situ) PMID:14681479
- Lrig3: (TS22, RNA in situ) PMID:25391964
- Lrp5: (TS23, RNA in situ) PMID:21267068; (TS22, RNA in situ) PMID:14681479
- Lrp6 (low density lipoprotein receptor-related protein 6): (TS22, RNA in situ) PMID:14681479; (TS23, RNA in situ) PMID:21267068
- Lrrc3: (TS22, RNA in situ) PMID:14681479
- Lsamp: (TS22, RNA in situ) PMID:14681479
- Lsp1: (TS23, RNA in situ) PMID:21267068
- Lss: (TS22, RNA in situ) PMID:14681479
- Lta4h: (TS22, RNA in situ) PMID:14681479
- Ltbp2: (TS23, RNA in situ) PMID:21267068
- Ltbp3: (TS23, RNA in situ) PMID:21267068
- Ltv1: (TS23, RNA in situ) PMID:21267068
- Lynx1: (TS22, RNA in situ) PMID:14681479
- Lypla1 (lysophospholipase 1): (TS22, RNA in situ) PMID:14681479
- Lypla2: (TS22, RNA in situ) PMID:14681479
- Lyst: (TS23, RNA in situ) PMID:21267068
- Lyz3: (TS23, RNA in situ) PMID:21267068
- Macroh2a1: (TS22, RNA in situ) PMID:14681479
- Mafb: (TS19, RT-PCR) PMID:19164599
- Magi1 (membrane associated guanylate kinase, WW and PDZ domain containing 1): (TS23, RNA in situ) PMID:21267068
- Magi3: (TS23, RNA in situ) PMID:21267068
- Man1a2: (TS22, RNA in situ) PMID:14681479
- Man2b1: (TS22, RNA in situ) PMID:14681479
- Map2k2: (TS22, RNA in situ) PMID:14681479
- Map2k4: (TS22, RNA in situ) PMID:14681479
- Map3k12: (TS22, RNA in situ) PMID:14681479
- Map3k14 (mitogen-activated protein kinase kinase kinase 14): (TS22, RNA in situ) PMID:14681479
- Map3k2: (TS22, RNA in situ) PMID:14681479
- Map3k5: (TS22, RNA in situ) PMID:14681479
- Map3k7cl: (TS22, RNA in situ) PMID:14681479
- Map4k3: (TS22, RNA in situ) PMID:14681479
- Mapk3: (TS22, RNA in situ) PMID:14681479
- Mapk6: (TS22, RNA in situ) PMID:14681479
- Mapk8ip2: (TS22, RNA in situ) PMID:14681479; (TS23, RNA in situ) PMID:21267068
- Mapkbp1: (TS22, RNA in situ) PMID:14681479
- Marchf2: (TS23, RNA in situ) PMID:21267068
- Marcksl1: (TS22, RNA in situ) PMID:14681479
- Matn1: (TS20, RNA in situ) PMID:8665920; (TS23, RNA in situ) PMID:21267068
- Mc4r: (TS22, RNA in situ) PMID:14681479
- Mccc1: (TS22, RNA in situ) PMID:14681479
- Mcm7: (TS22, RNA in situ) PMID:14681479
- Mdfi: (TS23, RNA in situ) PMID:21267068
- Mdh1: (TS22, RNA in situ) PMID:14681479
- Mdh2 (malate dehydrogenase 2, NAD (mitochondrial)): (TS22, RNA in situ) PMID:14681479
- Me2: (TS22, RNA in situ) PMID:14681479
- Me3: (TS22, RNA in situ) PMID:14681479
- Mecom: (TS22, RNA in situ) PMID:14681479
- Mecp2: (TS24, RNA in situ) PMID:15780747; (TS20, RNA in situ) PMID:15780747; 2 more
- Med14: (TS22, RNA in situ) PMID:14681479
- Mef2c: (TS22, RNA in situ) PMID:14681479
- Megf6: (TS23, RNA in situ) PMID:21267068
- Meis2: (TS22, RNA in situ) PMID:14681479
- Melk: (TS22, RNA in situ) PMID:14681479
- Meox1: (TS19, RNA in situ) PMID:9664688
- Meox2: (TS23, RNA in situ) PMID:21267068
- Mest (mesoderm specific transcript): (TS20, RNA in situ) PMID:7550314
- Mettl2: (TS22, RNA in situ) PMID:14681479
- Mettl22: (TS23, RNA in situ) PMID:21267068
- Mgat2 (mannoside acetylglucosaminyltransferase 2): (TS22, RNA in situ) PMID:14681479
- Mgp: (TS22, RNA in situ) PMID:14681479
- Mia: (TS23, RNA in situ) PMID:21267068
- Mia3: (TS22, RNA in situ) PMID:14681479
- Mif: (TS22, RNA in situ) PMID:14681479
- Mir140 (microRNA 140): (TS23, RNA in situ) PMID:21267068
- Mir218-1: (TS23, RNA in situ) PMID:21267068
- Mir218-2: (TS23, RNA in situ) PMID:21267068
- Mir23b: (TS20, RNA in situ) PMID:27471470
- Mir24-1: (TS20, RNA in situ) PMID:27471470
- Mir291a: (TS23, RNA in situ) PMID:21267068
- Mir291b: (TS23, RNA in situ) PMID:21267068
- Mir292: (TS23, RNA in situ) PMID:21267068
- Mir295: (TS23, RNA in situ) PMID:21267068
- Mir29b-1 (microRNA 29b-1): (TS23, RNA in situ) PMID:21267068
- Mir29b-2: (TS23, RNA in situ) PMID:21267068
- Mir29c: (TS23, RNA in situ) PMID:21267068
- Mir300: (TS23, RNA in situ) PMID:21267068
- Mir331: (TS23, RNA in situ) PMID:21267068
- Mir34b: (TS23, RNA in situ) PMID:21267068
- Mir34c: (TS23, RNA in situ) PMID:21267068
- Mir350: (TS23, RNA in situ) PMID:21267068
- Mir375: (TS23, RNA in situ) PMID:21267068
- Mir484: (TS23, RNA in situ) PMID:21267068
- Mir493: (TS23, RNA in situ) PMID:21267068
- Mir497 (microRNA 497): (TS23, RNA in situ) PMID:21267068
- Mir501: (TS23, RNA in situ) PMID:21267068
- Mir503: (TS23, RNA in situ) PMID:21267068
- Mir505: (TS23, RNA in situ) PMID:21267068
- Mir509: (TS23, RNA in situ) PMID:21267068
- Mir540: (TS23, RNA in situ) PMID:21267068
- Mir590: (TS23, RNA in situ) PMID:21267068
- Mir592: (TS23, RNA in situ) PMID:21267068
- Mir615: (TS23, RNA in situ) PMID:21267068
- Mir668 (microRNA 668): (TS23, RNA in situ) PMID:21267068
- Mir671: (TS23, RNA in situ) PMID:21267068
- Mir676: (TS23, RNA in situ) PMID:21267068
- Mir697: (TS23, RNA in situ) PMID:21267068
- Mir741: (TS23, RNA in situ) PMID:21267068
- Mir763: (TS23, RNA in situ) PMID:21267068
- Mir770: (TS23, RNA in situ) PMID:21267068
- Mir875: (TS23, RNA in situ) PMID:21267068
- Mir93: (TS23, RNA in situ) PMID:21267068
- Mki67: (TS22, RNA in situ) PMID:14681479
- Mllt3: (TS20, knock-in reporter) PMID:12242306; (TS22, knock-in reporter) PMID:12242306
- Mmd: (TS23, RNA in situ) PMID:21267068
- Mmp11: (TS26, RNA in situ) PMID:7743938; (TS23, RNA in situ) PMID:7743938
- Mmp8: (TS23, RNA in situ) PMID:21267068
- Mogs: (TS22, RNA in situ) PMID:14681479
- Morc1: (TS23, RNA in situ) PMID:21267068
- Mospd2: (TS23, RNA in situ) PMID:21267068
- Mpo: (TS22, RNA in situ) PMID:14681479
- Mpped2 (metallophosphoesterase domain containing 2): (TS23, RNA in situ) PMID:21267068
- Mrpl17 (mitochondrial ribosomal protein L17): (TS23, RNA in situ) PMID:21267068
- Mrps18c: (TS23, RNA in situ) PMID:21267068
- Msra: (TS22, RNA in situ) PMID:14681479
- Msrb3: (TS23, RNA in situ) PMID:21267068
- Msx1: (TS20, knock-in reporter) PMID:34047208; (TS19, RNA in situ) PMID:34047208
- Mthfd2: (TS22, RNA in situ) PMID:14681479
- Mupc: (TS22, RNA in situ) PMID:14681479
- Mvk: (TS22, RNA in situ) PMID:14681479; (TS23, RNA in situ) PMID:21267068
- Mxd1: (TS22, RNA in situ) PMID:14681479
- Myb: (TS22, RNA in situ) PMID:14681479
- Mybpc3: (TS22, RNA in situ) PMID:14681479
- Myod1: (TS22, RNA in situ) PMID:14681479
- Myom1: (TS22, RNA in situ) PMID:14681479
- Naga: (TS22, RNA in situ) PMID:14681479
- Nans: (TS23, RNA in situ) PMID:21267068
- Nars1: (TS22, RNA in situ) PMID:14681479
- Nbas: (TS24, immunohistochemistry) PMID:29929043
- Ncf1: (TS22, RNA in situ) PMID:14681479
- Ncmap: (TS23, RNA in situ) PMID:21267068
- Ndel1: (TS22, RNA in situ) PMID:14681479
- Ndrg2: (TS22, RNA in situ) PMID:14681479
- Ndufa1 (NADH:ubiquinone oxidoreductase subunit A1): (TS22, RNA in situ) PMID:14681479
- Ndufa12: (TS22, RNA in situ) PMID:14681479
- Ndufa2: (TS22, RNA in situ) PMID:14681479
- Ndufa8: (TS22, RNA in situ) PMID:14681479
- Ndufb10: (TS22, RNA in situ) PMID:14681479
- Ndufb2 (NADH:ubiquinone oxidoreductase subunit B2): (TS22, RNA in situ) PMID:14681479
- Ndufb6: (TS22, RNA in situ) PMID:14681479
- Ndufs2: (TS22, RNA in situ) PMID:14681479
- Ndufs4: (TS22, RNA in situ) PMID:14681479
- Ndufs6: (TS22, RNA in situ) PMID:14681479
- Ndufv2: (TS22, RNA in situ) PMID:14681479
- Nedd4: (TS19, RT-PCR) PMID:19164599
- Negr1: (TS22, RNA in situ) PMID:14681479
- Nek7: (TS22, RNA in situ) PMID:14681479
- Nell2: (TS23, RNA in situ) PMID:21267068
- Neo1: (TS23, RNA in situ) PMID:21267068
- Neurod4: (TS22, RNA in situ) PMID:14681479; (TS22, RNA in situ) PMID:17953485
- Neurod6: (TS22, RNA in situ) PMID:17953485; (TS22, RNA in situ) PMID:14681479
- Neurog1: (TS22, RNA in situ) PMID:17953485
- Neurog3: (TS22, RNA in situ) PMID:14681479
- Nexmif: (TS23, RNA in situ) PMID:21267068
- Nf2: (TS22, RNA in situ) PMID:14681479
- Nfatc1: (TS20, RNA in situ) PMID:20214815
- Nfatc4: (TS23, RNA in situ) PMID:21267068
- Nfe2l2: (TS22, RNA in situ) PMID:14681479
- Nkain4: (TS22, RNA in situ) PMID:14681479
- Nkd1: (TS23, RNA in situ) PMID:21267068
- Nkd2: (TS23, RNA in situ) PMID:21267068
- Nkx2-1: (TS22, RNA in situ) PMID:14681479
- Nkx2-4: (TS22, RNA in situ) PMID:14681479
- Nkx3-2: (TS20, RNA in situ) PMID:10572046; (TS20, RNA in situ) PMID:9256352; 2 more
- Nme1: (TS22, RNA in situ) PMID:14681479
- Nme2: (TS22, RNA in situ) PMID:14681479
- Noa1: (TS23, RNA in situ) PMID:21267068
- Nog: (TS23, RNA in situ) PMID:21267068
- Nom1: (TS23, RNA in situ) PMID:21267068
- Nos1 (nitric oxide synthase 1, neuronal): (TS22, RNA in situ) PMID:14681479
- Notum: (TS20, RNA in situ) PMID:29428562
- Npdc1: (TS23, RNA in situ) PMID:21267068
- Npepps (aminopeptidase puromycin sensitive): (TS22, RNA in situ) PMID:14681479
- Npr2: (TS23, RNA in situ) PMID:21267068; (TS22, RNA in situ) PMID:14681479
- Nr0b1: (TS22, RNA in situ) PMID:14681479
- Nr1d2: (TS22, RNA in situ) PMID:14681479
- Nr2e1: (TS22, RNA in situ) PMID:17953485; (TS22, RNA in situ) PMID:14681479
- Nr2f6 (nuclear receptor subfamily 2, group F, member 6): (TS22, RNA in situ) PMID:14681479
- Nr4a2: (TS22, RNA in situ) PMID:14681479
- Nr5a1: (TS22, RNA in situ) PMID:14681479
- Nrf1: (TS23, RNA in situ) PMID:21267068
- Nrg1: (TS22, RNA in situ) PMID:8095334
- Nrip1: (TS22, RNA in situ) PMID:14681479
- Nrk: (TS23, RNA in situ) PMID:21267068
- Nrtn: (TS22, RNA in situ) PMID:14681479
- Nsf: (TS22, RNA in situ) PMID:14681479
- Nsg2: (TS23, RNA in situ) PMID:21267068
- Nt5c2 (5'-nucleotidase, cytosolic II): (TS22, RNA in situ) PMID:14681479
- Nt5e: (TS22, RNA in situ) PMID:14681479
- Ntan1 (N-terminal Asn amidase): (TS22, RNA in situ) PMID:14681479
- Ntf3: (TS22, RNA in situ) PMID:14681479
- Ntm: (TS22, RNA in situ) PMID:14681479
- Ntn1: (TS23, RNA in situ) PMID:21267068
- Ntrk3: (TS22, RNA in situ) PMID:14681479
- Nuak1: (TS23, RNA in situ) PMID:21267068
- Nudc: (TS22, RNA in situ) PMID:14681479
- Nudt2: (TS22, RNA in situ) PMID:14681479
- Nudt5: (TS22, RNA in situ) PMID:14681479
- Nuf2 (NUF2, NDC80 kinetochore complex component): (TS22, RNA in situ) PMID:14681479
- Oas1a: (TS23, RNA in situ) PMID:21267068
- Odc1: (TS22, RNA in situ) PMID:14681479
- Ogdh (oxoglutarate (alpha-ketoglutarate) dehydrogenase (lipoamide)): (TS22, RNA in situ) PMID:14681479
- Ogt: (TS22, RNA in situ) PMID:14681479
- Olfm1: (TS23, RNA in situ) PMID:21267068
- Olfml2b: (TS23, RNA in situ) PMID:21267068
- Ooep: (TS22, RNA in situ) PMID:14681479
- Optn: (TS22, RNA in situ) PMID:14681479; (TS22, RNA in situ) PMID:17953485
- Or13e8: (TS23, RNA in situ) PMID:21267068
- Os9: (TS22, RNA in situ) PMID:14681479
- Otp: (TS22, RNA in situ) PMID:14681479
- Otud3: (TS23, RNA in situ) PMID:21267068
- Otx1: (TS22, RNA in situ) PMID:14681479; (TS22, RNA in situ) PMID:17953485
- Otx2: (TS22, RNA in situ) PMID:14681479
- P3h1: (TS23, RNA in situ) PMID:21267068
- P3h2: (TS20, RNA in situ) PMID:19652424; (TS23, RNA in situ) PMID:21267068
- P3h4: (TS22, RNA in situ) PMID:14681479
- P4ha1: (TS23, RNA in situ) PMID:21267068; (TS22, RNA in situ) PMID:14681479
- P4ha2: (TS23, RNA in situ) PMID:21267068; (TS22, RNA in situ) PMID:14681479
- P4ha3: (TS22, RNA in situ) PMID:14681479
- P4hb: (TS22, RNA in situ) PMID:14681479
- Pabir2: (TS23, RNA in situ) PMID:21267068
- Pak1: (TS22, RNA in situ) PMID:14681479
- Pam: (TS23, RNA in situ) PMID:21267068
- Pamr1: (TS23, RNA in situ) PMID:21267068
- Pank1: (TS22, RNA in situ) PMID:14681479
- Panx1: (TS28, RT-PCR) PMID:31202927
- Panx2: (TS28, RT-PCR) PMID:31202927
- Panx3: (TS28, RT-PCR) PMID:31202927
- Papola: (TS22, RNA in situ) PMID:14681479
- Papss1: (TS22, RNA in situ) PMID:14681479
- Papss2: (TS22, RNA in situ) PMID:14681479; (TS23, RNA in situ) PMID:21267068
- Parva: (TS22, RNA in situ) PMID:14681479
- Pax1: (TS19, RNA in situ) PMID:7649395; (TS21, RNA in situ) PMID:8187635; 8 more
- Pax6: (TS22, RNA in situ) PMID:17953485
- Pax7: (TS22, RNA in situ) PMID:14681479; (TS22, RNA in situ) PMID:17953485
- Pax9: (TS23, RNA in situ) PMID:21267068; (TS20, RNA in situ) PMID:7649395; 1 more
- Pbk: (TS22, RNA in situ) PMID:14681479
- Pcdh9: (TS22, RNA in situ) PMID:14681479
- Pcdha: (TS22, RNA in situ) PMID:14681479
- Pcdhga12: (TS23, RNA in situ) PMID:21267068
- Pck2: (TS22, RNA in situ) PMID:14681479
- Pcolce2: (TS23, RNA in situ) PMID:21267068
- Pcp4: (TS22, RNA in situ) PMID:14681479
- Pcsk1n: (TS22, RNA in situ) PMID:14681479
- Pcsk6: (TS23, RNA in situ) PMID:21267068
- Pcyt1a (phosphate cytidylyltransferase 1, choline, alpha isoform): (TS22, RNA in situ) PMID:14681479
- Pcyt2: (TS22, RNA in situ) PMID:14681479
- Pdc: (TS23, RNA in situ) PMID:21267068
- Pde11a: (TS22, RNA in situ) PMID:14681479
- Pde1a: (TS22, RNA in situ) PMID:14681479
- Pde1b: (TS22, RNA in situ) PMID:17953485; (TS22, RNA in situ) PMID:14681479
- Pde1c: (TS22, RNA in situ) PMID:17953485; (TS22, RNA in situ) PMID:14681479
- Pde4d: (TS22, RNA in situ) PMID:14681479
- Pde4dip: (TS22, RNA in situ) PMID:14681479
- Pde5a: (TS22, RNA in situ) PMID:14681479
- Pde6d: (TS22, RNA in situ) PMID:14681479
- Pde8a: (TS22, RNA in situ) PMID:14681479; (TS23, RNA in situ) PMID:21267068
- Pde9a: (TS22, RNA in situ) PMID:14681479
- Pdgfra: (TS22, RNA in situ) PMID:14681479; (TS21, RNA in situ) PMID:1322269
- Pdk1 (pyruvate dehydrogenase kinase, isoenzyme 1): (TS22, RNA in situ) PMID:14681479; (TS23, RNA in situ) PMID:21267068

Structure: axial skeleton
Identifier: EMAPA:17214
Parent terms: part of skeleton
Child terms with annotated genes: axial skeleton cervical region (108); axial skeleton lumbar region (91); sclerotome condensation (6); axial skeleton thoracic region (927); axial skeleton sacral region (72); axial skeleton tail region (194); vertebral cartilage condensation (347); vertebral pre-cartilage condensation (111); vertebra (200); vertebral column (2); intervertebral joint (236)
